# antennal development

Organism: Drosophila melanogaster
Source: Gene Ontology annotations
Aspect: biological process
Evidence codes: IEA electronic annotation; IEP expression pattern; IMP mutant phenotype; TAS traceable author statement

The process whose specific outcome is the progression of the antenna over time, from its formation to the mature structure. The antenna are the sensory structures on the head that are capable of detecting various environmental stimuli.

Genes annotated directly (12):
- dan (distal antenna): involved in, IMP PMID:12571108; IEA
- ct (cut): involved in, IEP PMID:11934862; IMP PMID:18037276
- Asx (Additional sex combs): involved in, IMP PMID:17654717
- disco (disconnected): involved in, IMP PMID:19756755
- danr (distal antenna-related): involved in, IMP PMID:12571108; IEA
- ck (crinkled): involved in, IMP PMID:18461180
- Dlip3 (Dorsal interacting protein 3): involved in, IMP PMID:18037276
- dany (distal antenna-young): involved in, IEA
- eyg (eyegone): involved in, IMP PMID:18639538
- Dll (Distal-less): involved in, TAS PMID:11494318; TAS PMID:11875444; IMP PMID:19756755; IMP PMID:9303541
- ss (spineless): involved in, IEP PMID:11934862
- lz (lozenge): involved in, TAS PMID:11105896

Further genes annotated to more specific terms (15):
- dac (dachshund)
- Delta (delta)
- salr (spalt-related)
- al (aristaless)
- f (forked)
- sha (shavenoid)
- sn (singed)
- C15 (C15)
- fry (furry)
- hid (head involution defective)
- trc (tricornered)
- Poxn (Pox neuro)
- ato (atonal)
- Diap1 (Death-associated inhibitor of apoptosis 1)
- salm (spalt major)

Identifier: GO:0007469
Parent terms: is a imaginal disc-derived appendage morphogenesis; part of eye-antennal disc development
Child terms with annotated genes: antennal joint development (5); antennal morphogenesis (14)
